Organism: Homo sapiens
Source: Probes & Drugs

Targets (5):
- CYP2C9 (cytochrome P450 family 2 subfamily C member 9): biochemical pActivity 4.54
- CYP3A4 (cytochrome P450 family 3 subfamily A member 4): biochemical pActivity 4.73
- F10 (coagulation factor X): biochemical pActivity 8.19
- F2 (coagulation factor II, thrombin): biochemical pActivity 5.18
- PLAT (plasminogen activator, tissue type): biochemical pActivity 5.43

Compound: BMS-269223
